pridinol
Homo sapiens, DrugCentral

Targets (5):
- CHRM1 (cholinergic receptor muscarinic 1): pKi 8.796; gpcr
- CHRM2 (cholinergic receptor muscarinic 2): pKi 8.15; gpcr
- CHRM3 (cholinergic receptor muscarinic 3): pKi 8.194; gpcr
- CHRM4 (cholinergic receptor muscarinic 4): pKi 8.585; gpcr
- CHRM5 (cholinergic receptor muscarinic 5): pKi 7.799; gpcr
